inhalation anthrax
Rattus norvegicus, Rat Genome Database disease ontology annotations

An anthrax disease that results in infection located in lung lymph nodes brought on by breathing in the spores of the bacteria Bacillus anthracis. The first symptoms of inhalation anthrax are like cold or flu symptoms and can include a sore throat, mild fever and muscle aches. Later symptoms include cough, chest discomfort, shortness of breath, tiredness and muscle aches.

Identifier: DOID:0050160
Synonyms: pulmonary anthrax; respiratory anthrax; wool-sorters' disease; woolsorters' disease
Parent terms: is a anthrax disease
Evidence codes: ISO sequence orthology

Genes annotated directly (3):
- Cxcl11 (C-X-C motif chemokine ligand 11): disease progression, ISO PMID:21124994
- Cxcl9 (C-X-C motif chemokine ligand 9): disease progression, ISO PMID:21124994
- Cxcl10 (C-X-C motif chemokine ligand 10): disease progression, ISO PMID:21124994
